GO term: L-cystine transport
Species: Homo sapiens
Database: Gene Ontology annotations
Description: The directed movement of L-cystine (also known as dicysteine) into, out of or within a cell, or between cells, by means of some agent such as a transporter or pore.
Identifier: GO:0015811
Parent terms: is a sulfur amino acid transport; is a neutral amino acid transport; is a L-amino acid transport; is a modified amino acid transport
Aspect: biological process
Evidence codes: IBA biological aspect of ancestor; IDA direct assay; IEA electronic annotation; IMP mutant phenotype; NAS non-traceable author statement; TAS traceable author statement

Genes annotated directly (6):
- CTNS (cystinosin, lysosomal cystine transporter): acts upstream of or within, IDA PMID:18337546 | involved in, IDA PMID:11689434; IDA PMID:15128704; IMP PMID:15128704; IDA PMID:22232659; 2 more
- SLC7A13 (solute carrier family 7 member 13): involved in, IEA
- SLC7A11 (solute carrier family 7 member 11): involved in, IDA PMID:11133847; IDA PMID:11213471; IDA PMID:11417227; IDA PMID:15151999; 3 more
- SLC3A1 (solute carrier family 3 member 1): involved in, TAS PMID:8054986; IEA
- SLC1A4 (solute carrier family 1 member 4): involved in, IDA PMID:8101838; IDA PMID:8910405
- SLC7A9 (solute carrier family 7 member 9): involved in, IMP PMID:16609684; IBA

Shown not to apply (1):
- SLC1A4 : involved in, IDA PMID:8340364

Complexes and other annotated entities (1):
- B(0,+)AT1-rBAT heteromeric amino acid transporter complex: involved in, IEA
